MTRNR2L8 (Homo sapiens): relations recorded in curated interaction databases

MTRNR2L8 interacts with TRIM25 (BioGRID) [PMID 29117863]; VIRMA (BioGRID) [PMID 29507755].